# hemi-methylated DNA-binding

Organism: Homo sapiens
Source: miEAA, miRPathDB GO Molecular function mature

microRNAs (1):
hsa-miR-191-5p
